Compound: PD186581
Species: Homo sapiens
Database: Probes & Drugs

Targets (7):
- CYP2A6 (cytochrome P450 family 2 subfamily A member 6): biochemical pActivity 5.85
- CYP2B6 (cytochrome P450 family 2 subfamily B member 6): biochemical pActivity 5.17
- CYP2C19 (cytochrome P450 family 2 subfamily C member 19): biochemical pActivity 5.5
- CYP2C9 (cytochrome P450 family 2 subfamily C member 9): biochemical pActivity 5.68
- CYP2D6 (cytochrome P450 family 2 subfamily D member 6 (gene/pseudogene)): biochemical pActivity 4.84
- CYP2E1 (cytochrome P450 family 2 subfamily E member 1): biochemical pActivity 4.51
- CYP3A4 (cytochrome P450 family 3 subfamily A member 4): biochemical pActivity 5.2
